Transcription factor: HSF4 (heat shock transcription factor 4)
Species: Homo sapiens
Database: ChEA3 tissue library, urinary
Content: genes co-expressed with the factor in samples of this tissue

Co-expressed genes (300):
KISS1R, LGI4, RTP2, LL22NC03-24A12.9, OACYLP, KRTAP17-1, MCHR1, COL23A1, BIRC7, ADCY8, IGLV3-7, MICG, BSPH1, PRIMA1, HILPDA, IGLV3-12, FRZB, KCNA1, ARRDC2, FATE1, RP11-503I22.2, NOL3, CIB4, CES4A, CDH22,
PERM1, PPFIA4, HCG4P8, KRT223P, RP5-1120P11.4, TRAV25, GPNMB, TRIM63, SPAG4, HLA-P, KRTAP5-14P, RP11-5A19.5, MT3, SCN1B, AP000867.14, FXYD1, HABP2, SCN4B, TNFRSF14, LL22NC03-84E4.11, VEGFA, F5, DEPP1, PDE4C, ENO2,
FGF11, CDK18, CKMT2, LL22NC03-84E4.13, ENPP3, BP-2171C21.5, FBXO17, IL34, CRHR1, MYO7A, RP11-561N12.5, TMEM273, RAP2CP1, ADSS1, AEBP1, KCNQ4, TMEM74B, SORCS3, NXPH3, QPCT, RP11-561N12.6, ZNF395, IP6K3, TRBV10-2, PLA1A,
RP11-20D14.4, COXFA4L2, RP11-309L24.4, VKORC1, TPPP, NPTX2, IGLV3-4, DSCAML1, LPIN3, PHKA2, DDIT4, RASGRF1, CES3, PPDPFL, AC007325.2, CA9, RP11-118H4.3, ENPP2, PFKP, RARRES2, ELFN2, KRABD3, TMEM91, LL22NC03-24A12.8, DPP7,
AC093063.2, B3GNT9, GOLGA8DP, DNASE2, MAP7D2, HLA-G, FOXJ3, KCP, SMIM3, ADM, SLC36A1, SERPINA12, ELSPBP1, ANKZF1, CSTP1, GPER1, ARG2, UBTFL6, DUSP26, RP11-652G5.1, CIMAP1B, ABCB6, SPON2, ACAD11, SERPINB6,
SLC17A4, INHBB, CSDC2, TCEA3, ZNRF2P3, NDRG1, CDH17, DDX41, SLC29A4, EGLN3, RXRG, GALNT14, PPP1R3E, TBC1D3K, ANGPTL4, VEGFB, ARAP1, KCNIP3, S100A1, SNTA1, RGS14, OBSL1, RP11-736N17.9, FIBIN, LTO1P1,
ZHX2, TRADD, STEAP3, GPR150, NPY6RP, FBXL8, ITGB7, GGT7, NPEPL1, SYT13, SIRPA, DOC2A, RP11-652G5.2, STOML3, BNIP3, SLC49A3, ALDOC, KCNIP4, ACTG1P4, HAGHL, IGHV2OR16-5, ACCS, RILP, IGLV2-33, ABHD12,
CLCN4, TRBV12-4, ISM2, PARP10, SNX32, KIFC2, ARHGAP4, TTLL6, CTSD, RP11-155G14.5, HCFC1R1, ZMIZ2, ANKRD29, CAMKK1, TPCN1, PLA2G6, RUSF1, CD68, RP5-1132H15.3, SLC16A3, PCBD1, ANO4, TUBA3D, TMEM140, AMPD3,
PHACTR3, B3GNT4, RCBTB2, CNPPD1, MNMIP1, KLB, TSPAN9, ADCY5, TUBG2, EIF4EBP3, FBXL16, CH17-212P11.8, CLU, CYP2J2, TMEM37, SEMA5B, CHKB-CPT1B, FAAH, PDE4A, FAM156A, PCOLCE2, RETREG2, TMEM63C, HCG4B, GPI,
KRTAP16-1, POLR2LP1, SFXN3, SPATA25, GRAMD4, SH3BP2, HDAC10, HLA-A, HCG4P11, FBXO44, SLC27A3, DHX58, BCKDK, GUSB, FAM170B, PLVAP, CRACR2B, TBC1D3P7, HAVCR2, ARSA, GLI4, HLA-H, ARSL, RTN4RL1, HPS1,
CTD-2192J16.22, SLC6A3, CX3CL1, TMEM171, THEM5, DDIT4L, MAPK8IP3, ATP11A, KRTAP29-1, PCSK4, SEZ6L2, CLCN7, COX4I2, VSIR, TAPBPL, ATP5ME, IRX3, GPR108, ENTPD6, FAM131C, RPS27P18, LEFTY2, MAPT, HLA-C, PPP1R3B,
YBX2, HSD3B7, NXPH4, PRODH, KCNE3, PRELID1P2, RP11-958N24.2, TSNARE1, RP11-640I15.2, RP11-787D11.1, MICAL3, TUBA8, MMP17, TMEM214, NRBP2, PSAP, SFTPD, HMHB1, CNDP2, SPATA20, RBCK1, IGLV2-5, TMEM176A, ODF1, GABRD
